Organism: Homo sapiens
Source: Enrichr library Reactome 2022
Set type: genes taking part in a curated pathway
Resource: https://reactome.org/download-data

Genes (17):
CPLX1 PPFIA1 PPFIA2 PPFIA3 PPFIA4 RAB3A RIMS1 SH2D3C SLC18A3 SLC5A7 SNAP25 STX1A STXBP1 SYT1 TSPOAP1 UNC13B VAMP2

Gene set: Acetylcholine Neurotransmitter Release Cycle R-HSA-264642
